Transcription factor: TBXT (T-box transcription factor T)
Organism: Homo sapiens
Source: TFLink, small- and large-scale evidence (part 2 of 2)

Targets, continued:
MRPL34, MRPL36, MRPL40, MRPL43, MRPL44, MRPL46, MRPL47, MRPL48, MRPL50, MRPL51, MRPL52, MRPL57, MRPL9, MRPS11, MRPS14, MRPS15, MRPS17, MRPS23, MRPS26, MRPS27, MRPS28, MRPS35, MRPS5, MRPS7, MRTFB,
MS4A6A, MSANTD2, MSGN1, MSH2, MSH6, MSI1, MSRA, MSRB2, MSRB3, MSX1, MTA2, MTA3, MTBP, MTDH, MTERF1, MTF1, MTF2, MTFMT, MTFP1, MTFR2, MTG1, MTG2, MTHFD2L, MTHFR, MTIF3,
MTM1, MTMR2, MTMR7, MTMR9, MTNR1A, MTR, MTRF1, MTRNR2L1, MTRNR2L8, MTTP, MTUS1, MTX2, MUC19, MUL1, MUSK, MYADM, MYBL1, MYBPC1, MYC, MYCBP, MYCBP2, MYCN, MYF5, MYH15, MYL12B,
MYLIP, MYLK3, MYNN, MYO10, MYO16, MYO18A, MYO19, MYO1B, MYO5A, MYO5B, MYOCD, MYOCOS, MYOD1, MYOG, MYOM2, MYORG, MYOZ2, MYOZ3, MYRFL, MZF1, N4BP2L2, NAA15, NAA16, NAA30, NAA35,
NAA38, NAAA, NAALAD2, NABP1, NACC1, NADK2, NAGPA, NAIF1, NANOG, NANP, NAP1L1, NAPA, NAPB, NAPEPLD, NAT9, NATD1, NAV2, NBAS, NBEA, NBL1, NBN, NCAM1, NCAPD2, NCAPG, NCBP2,
NCBP2AS2, NCBP2L, NCBP3, NCCRP1, NCDN, NCLN, NCOA1, NCOA4, NCOA7, NCOR1, NDEL1, NDFIP2, NDP, NDRG2, NDRG3, NDST1, NDUFA5, NDUFA7, NDUFAB1, NDUFAF4, NDUFAF5, NDUFAF6, NDUFB10, NDUFB4, NDUFB5,
NDUFB8, NDUFS1, NDUFS2, NDUFS4, NDUFS6, NDUFV2, NDUFV3, NEB, NEBL, NECTIN1, NECTIN2, NEDD1, NEDD4L, NEFM, NEGR1, NEIL2, NEK2, NEK5, NELFA, NELFE, NEMP2, NEURL2, NEURL4, NEUROD1, NEUROG1,
NEUROG2, NEUROG3, NF1, NF2, NFAM1, NFASC, NFAT5, NFATC3, NFATC4, NFE2L2, NFE2L3, NFIX, NFKB2, NFKBIA, NFKBIB, NFX1, NFYB, NGDN, NHERF1, NHLRC1, NHLRC3, NHS, NHSL1, NIBAN2, NID1,
NID2, NIFK, NIM1K, NIPA2, NIPAL2, NIPAL3, NIPSNAP1, NIPSNAP2, NIPSNAP3A, NIT1, NIT2, NKAIN2, NKD1, NKIRAS2, NKTR, NKX3-2, NLE1, NLGN2, NLGN4X, NLK, NLN, NLRP4, NME1, NME2, NME5,
NMNAT1, NMRK2, NNAT, NOA1, NOC3L, NOCT, NOD1, NOL11, NOL9, NOLC1, NOP10, NOP14, NOP53, NOSTRIN, NOX3, NPAT, NPEPPS, NPFF, NPHP1, NPHP4, NPM2, NPRL2, NR1D2, NR1H3, NR2C2,
NR2E3, NR2F1, NR2F6, NR3C1, NR3C2, NRCAM, NRDC, NRDE2, NREP, NRG1, NRG2, NRIP1, NRN1, NRP2, NRXN2, NRXN3, NSA2, NSD2, NSD3, NSFL1C, NSG1, NSMCE2, NSMCE4A, NSUN2, NSUN3,
NSUN5, NSUN6, NT5C, NT5C3B, NTAQ1, NTF3, NTF4, NTHL1, NTMT2, NTN5, NUAK1, NUCKS1, NUDCD1, NUDCD2, NUDCD3, NUDT15, NUDT16L1, NUDT19, NUDT6, NUDT7, NUF2, NUMA1, NUMBL, NUP133, NUP153,
NUP205, NUP214, NUP37, NUP50, NUP54, NUP85, NUP88, NUP93, NUTF2, NUTM1, NVL, NXN, NXPH1, NXPH4, OBSCN, OCC1, OCIAD1, ODAD2, ODAD3, ODAPH, ODF2L, ODF4, ODR4, OGA, OGDHL,
OGG1, OGT, OLA1, OLFM1, OLFM3, OLFML3, ONECUT1, OPA1, OPRK1, OR2B3, OR51L1, OR52K1, OR5A2, OR5BS1, OR5L1, OR6C70, OR6F1, OR9A2, ORAI3, ORC1, ORC4, ORMDL1, ORMDL3, OSBPL11, OSBPL1A,
OSBPL8, OSBPL9, OSCP1, OSGEP, OSGIN2, OSR2, OST4, OSTC, OTOF, OTUB1, OTUD3, OTUD6B, OTUD7B, OTX1, OTX2, OVCH2, OXR1, OXSR1, P3H1, P3H4, P4HA1, P4HA2, PA2G4, PABPC1, PABPC1L,
PABPC4, PABPC5, PABPN1, PACC1, PACS1, PACSIN1, PACSIN2, PAFAH1B1, PAFAH2, PAG1, PAIP2B, PAK4, PALB2, PALLD, PALS2, PAM, PAN3, PANK1, PANK2, PAPLN, PAPOLA, PAPPA, PAPPA2, PAQR3, PARD3B,
PARP2, PARP4, PARP6, PARPBP, PARVB, PARVG, PAX2, PAX5, PAX7, PAX9, PAXBP1, PBX1, PBX2, PBX3, PC, PCBP1, PCBP2, PCCA, PCDH8, PCDH9, PCDHGC4, PCED1B, PCGF1, PCID2, PCIF1,
PCLAF, PCM1, PCMTD1, PCNA, PCNP, PCNT, PCNX2, PCNX4, PCP4, PCSK1, PCSK5, PCYOX1L, PDCD10, PDCD6, PDCL, PDE11A, PDE1B, PDE1C, PDE3A, PDE4A, PDE4B, PDE4D, PDE8A, PDF, PDGFA,
PDGFRA, PDGFRB, PDHB, PDIA4, PDIA5, PDK1, PDP1, PDP2, PDRG1, PDS5B, PDSS1, PDZD2, PDZD7, PDZD8, PDZK1IP1, PDZRN4, PEAK1, PEAK3, PEAR1, PELI2, PELO, PELP1, PEMT, PEPD, PERP,
PES1, PET100, PET117, PEX1, PEX13, PEX14, PEX16, PEX26, PEX7, PFDN2, PFDN4, PFKFB1, PFKFB4, PGAM1, PGAP1, PGAP3, PGD, PGGT1B, PGK1, PGLYRP2, PGM1, PGM2, PGM3, PGRMC2, PHACTR4,
PHAF1, PHAX, PHB1, PHB2, PHC1, PHC3, PHF12, PHF13, PHF14, PHF23, PHF3, PHGDH, PHIP, PHLDA1, PHTF2, PHYH, PHYKPL, PI15, PI4KB, PICALM, PIERCE2, PIEZO1, PIGBOS1, PIGF, PIGG,
PIGL, PIGM, PIGN, PIGO, PIGT, PIGU, PIGW, PIK3C2A, PIK3C2B, PIK3C3, PIK3CA, PIK3R1, PIK3R3, PIKFYVE, PIM1, PIM2, PIN1, PINX1, PIP4P2, PIP5KL1, PIPOX, PITPNA, PITPNC1, PJA1, PJA2,
PKD1L1, PKDCC, PKHD1L1, PKM, PKMYT1, PKN2, PKN3, PKNOX2, PKP4, PLA2G15, PLA2R1, PLAAT5, PLAGL1, PLAU, PLAUR, PLCB1, PLCG1, PLCXD1, PLCXD2, PLD1, PLEKHA5, PLEKHA8, PLEKHG2, PLEKHG3, PLEKHG4B,
PLEKHG6, PLEKHH3, PLEKHO2, PLGRKT, PLIN1, PLIN5, PLK1, PLK4, PLLP, PLPBP, PLS3, PLSCR1, PLVAP, PLXDC1, PLXNB2, PLXNC1, PMAIP1, PMCH, PMEL, PMEPA1, PMF1, PMFBP1, PMS1, PMS2, PNISR,
PNKD, PNMA8A, PNN, PNPLA3, PNPLA5, PNPLA6, PNPLA8, PNRC1, PNRC2, POC1A, POC1B, POC1B-GALNT4, PODXL, POGLUT1, POLA1, POLD3, POLDIP3, POLE, POLE3, POLG, POLG2, POLI, POLK, POLR1D, POLR1F,
POLR2A, POLR2B, POLR2E, POLR2K, POLR2L, POLR2M, POLR3A, POLR3B, POLR3C, POLR3D, POLR3E, POLR3H, POLRMT, POM121C, POM121L12, POMGNT1, POMT1, POP1, PORCN, POT1, POU2F1, POU2F3, POU3F2, POU3F3, POU4F1,
PPA1, PPA2, PPARGC1A, PPAT, PPCDC, PPFIA1, PPFIBP1, PPIG, PPM1D, PPM1G, PPM1H, PPM1J, PPM1K, PPME1, PPOX, PPP1R12A, PPP1R12B, PPP1R12C, PPP1R15A, PPP1R16A, PPP1R16B, PPP1R18, PPP1R1B, PPP1R1C, PPP1R21,
PPP1R35, PPP1R3B, PPP1R8, PPP1R9B, PPP2CA, PPP2R3A, PPP2R5A, PPP2R5C, PPP3CA, PPP3CB, PPP4R3A, PPP4R3B, PPP6R1, PPP6R3, PPRC1, PPTC7, PRAC1, PRADC1, PRDM1, PRDM10, PRDM6, PRDM8, PRDX1, PRDX5, PRDX6,
PREB, PRELP, PREPL, PREX2, PRH1, PRICKLE1, PRICKLE2, PRICKLE3, PRKAA1, PRKAB2, PRKAG2, PRKAR1B, PRKCE, PRKCI, PRKCQ, PRKCSH, PRKCZ, PRKD2, PRKG1, PRKN, PRKRA, PRMT2IP, PRMT5, PRMT7, PROB1,
PROCA1, PROKR1, PROM1, PROSER1, PROSER2, PROZ, PRPF3, PRPF38A, PRPF40B, PRPSAP1, PRR14, PRR4, PRR5L, PRRC1, PRRC2A, PRRC2B, PRRT4, PRSS12, PRSS23, PRSS35, PRSS50, PRSS56, PRTFDC1, PRTG, PRXL2C,
PSIP1, PSKH1, PSMA1, PSMA3, PSMA5, PSMB5, PSMB6, PSMC2, PSMC3, PSMC4, PSMC6, PSMD11, PSMD12, PSMD3, PSMD4, PSMD6, PSMD8, PSME3, PSME3IP1, PSMG1, PSMG2, PSPH, PSRC1, PTBP1, PTBP2,
PTCD1, PTCH1, PTCH2, PTCHD1, PTGES3, PTGES3L, PTK7, PTMA, PTMS, PTP4A2, PTPA, PTPN12, PTPN13, PTPN18, PTPN22, PTPN23, PTPN3, PTPN4, PTPN6, PTPN9, PTPRC, PTPRE, PTPRG, PTPRO, PTPRQ,
PTPRR, PTPRS, PTPRZ1, PTRHD1, PTS, PUF60, PUM1, PUM3, PURA, PUS1, PUS10, PWP1, PXMP2, PYCR2, PYGL, QRICH1, QSER1, QTGAL, QTRT1, R3HDM1, R3HDM2, R3HDML, RAB10, RAB11FIP4, RAB15,
RAB17, RAB18, RAB1A, RAB1B, RAB21, RAB27A, RAB30, RAB34, RAB38, RAB3C, RAB3D, RAB3IP, RAB44, RAB4B, RAB5A, RAB5C, RAB5IF, RAB6A, RAB7A, RAB8A, RABAC1, RABGAP1, RABGAP1L, RABGGTA, RABGGTB,
RABL3, RAC1, RACGAP1, RACK1, RAD23B, RAD50, RAD51, RAD51AP2, RAD51B, RAD51C, RAD51D, RAD52, RAD54L, RAD9A, RAD9B, RADX, RAF1, RAG1, RAG2, RALGAPA1, RALGDS, RAMAC, RANBP10, RANBP17, RANBP2,
RANBP6, RANBP9, RANGAP1, RAP1GDS1, RAP2B, RAPGEF2, RAPGEF4, RAPGEF5, RAPH1, RARG, RARS1, RASA2, RASAL2, RASD2, RASEF, RASGEF1B, RASGRP3, RASL10B, RASL11B, RASSF2, RASSF4, RASSF6, RAVER1, RB1, RBBP4,
RBBP6, RBBP7, RBBP9, RBFOX2, RBL1, RBM12, RBM15, RBM24, RBM25, RBM26, RBM34, RBM39, RBM42, RBM48, RBM5, RBM6, RBM8A, RBMS2, RBMXL1, RBP1, RBPJ, RBSN, RC3H1, RC3H2, RCAN3,
RCBTB2, RCC2, RCOR1, RCOR2, RCOR3, RCVRN, RDH10, RDH14, RDX, REEP2, REEP5, REL, RELA, RELCH, RELL1, RELN, REPS1, RER1, RESF1, REST, RETREG1, RETSAT, REXO1, REXO2, REXO4,
RFC1, RFC3, RFFL, RFLNA, RFTN1, RFX1, RFX4, RFX7, RGMA, RGMB, RGS12, RGS17, RGS18, RGS3, RGS5, RGS7, RGS8, RGS9, RGSL1, RHBDD2, RHBDD3, RHBDF1, RHBG, RHEB, RHEBL1,
RHOB, RHOF, RHOH, RHOT1, RHOT2, RIC8B, RIDA, RIF1, RIGI, RILPL1, RIMOC1, RIMS1, RIOK2, RIPK1, RIPOR3, RIPPLY1, RIPPLY2, RIT1, RIT2, RLF, RLIM, RMDN3, RMI1, RMND1, RMP64,
RNASEH1, RNASEH2A, RNASEH2B, RND3, RNF111, RNF112, RNF115, RNF125, RNF13, RNF138, RNF139, RNF141, RNF151, RNF167, RNF168, RNF187, RNF19B, RNF213, RNF216, RNF217, RNF34, RNF4, RNF43, RNF44, RNF8,
RNGTT, RNMT, RNPC3, RNPS1, RO60, ROBO2, ROBO4, ROCK1, ROR1, ROR2, RP9, RPAP3, RPF1, RPGR, RPGRIP1L, RPH3AL, RPIA, RPL12, RPL13A, RPL14, RPL17, RPL17-C18orf32, RPL21, RPL22, RPL23,
RPL23A, RPL24, RPL26, RPL36, RPL36A, RPL36A-HNRNPH2, RPL3L, RPL8, RPP14, RPP25, RPRD1B, RPRML, RPS10, RPS10-NUDT3, RPS11, RPS12, RPS15A, RPS19, RPS19BP1, RPS2, RPS20, RPS27, RPS3A, RPS6KA2, RPS6KB2,
RPS7, RPS8, RPUSD1, RRAGA, RRAS, RRBP1, RRM1, RRM2B, RRP12, RSAD2, RSBN1, RSBN1L, RSF1, RSKR, RSPO2, RSRC1, RSRC2, RTF2, RTL8B, RTN4R, RTRAF, RTTN, RUFY4, RUNDC1, RUNX1,
RUNX1T1, RUSC2, RWDD1, RWDD2A, RXRA, RXRB, RYR2, RYR3, S100A10, S100A11, S100PBP, S1PR1, SAE1, SAFB, SALL2, SALL4, SAMD11, SAMD14, SAMD3, SAMD4A, SARM1, SASH1, SASS6, SAT1, SAT2,
SATB2, SATL1, SAXO2, SAYSD1, SCAF1, SCAMP4, SCAPER, SCD, SCD5, SCGB1D2, SCGB2B2, SCGB3A2, SCLT1, SCLY, SCN2A, SCN3B, SCN8A, SCN9A, SCNM1, SCNN1A, SCO1, SCRN2, SCYGR3, SCYGR4, SCYL3,
SDAD1, SDC4, SDE2, SDF4, SDHC, SEC14L1, SEC14L5, SEC16B, SEC22A, SEC22B, SEC22C, SEC24C, SEC61B, SEC62, SEC63, SECISBP2, SECISBP2L, SELENOP, SELENOW, SEM1, SEMA3C, SEMA3E, SEMA6A, SEMA6C, SENP7,
SEPHS1, SEPTIN10, SEPTIN11, SEPTIN7, SEPTIN9, SERBP1, SERGEF, SERHL2, SERINC3, SERPINA9, SERPINB1, SERPINB9, SERPING1, SERPINI1, SERTAD2, SERTM2, SESN1, SESN3, SET, SETBP1, SETD2, SETD5, SETDB1, SETDB2, SEZ6L2,
SF3A1, SF3B5, SF3B6, SFR1, SFRP1, SFRP2, SFSWAP, SFT2D1, SFT2D3, SFTA2, SGCZ, SGK3, SGPP1, SGSH, SGSM2, SGSM3, SH2B1, SH2B3, SH2D4B, SH3BGRL, SH3BP1, SH3BP5L, SH3D19, SH3GL1, SH3GLB1,
SH3PXD2B, SH3RF2, SH3TC2, SHB, SHBG, SHCBP1, SHISA3, SHISAL2B, SHLD1, SHLD2, SHLD3, SHOC2, SHOX2, SHPRH, SHROOM4, SIAE, SIAH1, SIDT2, SIL1, SIM1, SIMC1, SIN3A, SIPA1L1, SIPA1L3, SIRT1,
SIRT2, SIRT4, SIX2, SIX5, SKA3, SKAP1, SKAP2, SKIC2, SKIC3, SKIC8, SKIDA1, SKP2, SLA, SLAMF7, SLAMF8, SLC11A2, SLC12A8, SLC13A5, SLC15A4, SLC16A10, SLC16A11, SLC16A2, SLC16A3, SLC17A5, SLC19A2,
SLC1A4, SLC20A1, SLC22A11, SLC22A15, SLC22A4, SLC24A1, SLC24A2, SLC25A11, SLC25A12, SLC25A13, SLC25A16, SLC25A19, SLC25A23, SLC25A25, SLC25A27, SLC25A32, SLC25A36, SLC25A37, SLC25A39, SLC25A4, SLC25A40, SLC25A42, SLC25A45, SLC25A53, SLC26A11,
SLC26A7, SLC27A6, SLC29A1, SLC29A2, SLC2A12, SLC2A6, SLC30A1, SLC30A7, SLC30A8, SLC33A1, SLC35A4, SLC35B4, SLC35D1, SLC35F1, SLC36A2, SLC37A3, SLC38A12, SLC38A2, SLC38A8, SLC39A11, SLC39A13, SLC39A14, SLC39A3, SLC39A4, SLC39A6,
SLC39A7, SLC39A8, SLC3A2, SLC40A1, SLC41A3, SLC43A1, SLC45A4, SLC4A2, SLC51A, SLC60A2, SLC66A1, SLC6A8, SLC6A9, SLC7A11, SLC7A13, SLC7A3, SLC7A5, SLC7A6OS, SLC7A7, SLC9A2, SLC9A4, SLCO3A1, SLF1, SLFN13, SLIT2,
SLMAP, SLU7, SLX4IP, SMAD3, SMAD4, SMAD5, SMAD6, SMAD7, SMARCA2, SMARCA4, SMARCAD1, SMARCE1, SMC3, SMC4, SMC5, SMC6, SMCHD1, SMG5, SMG7, SMIM10L2A, SMIM10L2B, SMIM13, SMIM14, SMIM30, SMIM5,
SMLR1, SMPD3, SMS, SMYD2, SMYD3, SNAP23, SNAPC3, SNAPC5, SNAPIN, SNCG, SND1, SNRNP48, SNRNP70, SNRPA1, SNRPB2, SNRPF, SNRPG, SNRPN, SNTA1, SNUPN, SNURF, SNX1, SNX11, SNX14, SNX16,
SNX17, SNX19, SNX3, SNX33, SNX4, SNX5, SOAT1, SOCS2, SOCS4, SOD1, SOD2, SOHLH2, SON, SORBS2, SOS1, SOS2, SOSTDC1, SOWAHB, SOWAHC, SOX10, SOX12, SOX17, SOX18, SOX6, SOX7,
SP2, SP4, SP5, SP7, SP8, SP9, SPA17, SPAG1, SPAG16, SPAG5, SPAG7, SPAG9, SPAST, SPATA1, SPATA24, SPATA46, SPC24, SPCS2, SPEN, SPESP1, SPHK2, SPIN3, SPINK5, SPIRE2, SPMIP3,
SPNS3, SPOCD1, SPOP, SPOUT1, SPPL2B, SPPL3, SPRED1, SPRED2, SPRR2D, SPRY2, SPRY4, SPRYD4, SPRYD7, SPSB2, SPSB4, SPTB, SPTBN4, SPTY2D1, SQOR, SQSTM1, SRCAP, SRD5A1, SREBF1, SREBF2, SREK1,
SREK1IP1, SRFBP1, SRP54, SRPK3, SRR, SRRM1, SRRM2, SRRM4, SRRM5, SRSF1, SRSF10, SRSF11, SRSF2, SRSF3, SRSF5, SRSF6, SRSF9, SS18, SSB, SSBP2, SSBP3, SSPN, SSR1, ST13, ST18,
ST3GAL1, ST3GAL2, ST3GAL4, ST6GAL1, ST6GALNAC2, ST6GALNAC3, STAG1, STAG2, STAG3, STAP2, STARD10, STARD13, STARD4, STARD7, STARD9, STAT1, STAT2, STAT3, STAT5B, STEAP2, STEAP4, STEEP1, STIL, STK11IP, STK17A,
STK25, STK3, STK32A, STK32B, STK32C, STK33, STK36, STK38, STK4, STKLD1, STMN1, STMP1, STOML2, STON2, STPG1, STPG3, STRA6, STRADA, STRIP1, STRN4, STT3A, STX10, STX11, STX16, STX16-NPEPL1,
STX2, STX6, STXBP1, STXBP3, STXBP4, STXBP5L, SUCLA2, SUCLG2, SUCO, SUGCT, SUGP1, SUGT1, SULF1, SULF2, SUN1, SUPT16H, SUPT20H, SUPT3H, SUPT5H, SUPT6H, SUPT7L, SURF4, SURF6, SUSD3, SUSD6,
SV2A, SVIP, SWT1, SYCE2, SYCP2L, SYMPK, SYN2, SYNDIG1, SYNE2, SYNGR4, SYNJ1, SYNPO2, SYNPR, SYNRG, SYT1, SYT6, SYTL2, SYTL4, SZRD1, TAAR8, TAB1, TAB2, TACC2, TACO1, TACR1,
TADA3, TAF1, TAF13, TAF1D, TAF2, TAF3, TAF4B, TAF5, TAF6L, TAF9B, TAFA2, TAGLN3, TAMALIN, TANC2, TANGO6, TANK, TAOK3, TAPBPL, TARDBP, TARS2, TAS1R1, TAS2R14, TBC1D1, TBC1D12, TBC1D16,
TBC1D17, TBC1D2, TBC1D23, TBC1D25, TBC1D4, TBC1D5, TBC1D8, TBC1D8B, TBC1D9, TBCC, TBCE, TBCEL, TBKBP1, TBL1X, TBL3, TBPL1, TBX21, TBX3, TBX4, TBX6, TBXT, TC2N, TCAIM, TCEA1, TCEA2,
TCEA3, TCEAL9, TCERG1, TCERG1L, TCF12, TCF4, TCF7L1, TCF7L2, TCFL5, TCHP, TCN2, TCOF1, TCP11L1, TCP11L2, TCTN1, TCTN2, TCTN3, TDO2, TDP1, TDP2, TDRD12, TEAD2, TECRL, TEKT3, TENM2,
TENM3, TENT5A, TESC, TESK1, TESK2, TET1, TEX10, TEX14, TEX2, TEX9, TFAM, TFAP2A, TFAP4, TFB1M, TFB2M, TFCP2, TFDP2, TFE3, TFF3, TFG, TFRC, TGFBRAP1, TGIF1, TGIF2, TGIF2-RAB5IF,
TGOLN2, THAP1, THAP12, THAP2, THAP4, THAP5, THAP7, THBD, THEM4, THNSL1, THOC6, THRAP3, THSD4, THSD7A, THTPA, THUMPD1, THYN1, TIAL1, TIAM1, TICAM2, TIGD1, TIGD3, TIGD4, TIMM10, TIMM17A,
TIMM21, TIMM22, TIMM29, TIMM44, TIMM50, TIMP4, TINAG, TIPARP, TIPE1, TIPIN, TIRAP, TJAP1, TJP2, TK1, TK2, TKFC, TLCD1, TLCD3B, TLCD5, TLE1, TLE2, TLE3, TLE4, TLE5, TLE6,
TLL2, TLN1, TLN2, TLR1, TLR10, TLR6, TM4SF18, TM9SF4, TMBIM4, TMC2, TMC4, TMC6, TMC7, TMC8, TMCC1, TMCC2, TMCO6, TMED1, TMED10, TMED2, TMED7, TMEM100, TMEM102, TMEM108, TMEM11,
TMEM116, TMEM120A, TMEM123, TMEM127, TMEM130, TMEM131, TMEM132B, TMEM135, TMEM143, TMEM147, TMEM14A, TMEM14B, TMEM14C, TMEM160, TMEM161B, TMEM165, TMEM167B, TMEM170B, TMEM18, TMEM184A, TMEM186, TMEM187, TMEM190, TMEM200B, TMEM200C,
TMEM205, TMEM209, TMEM214, TMEM222, TMEM237, TMEM245, TMEM25, TMEM250, TMEM256, TMEM256-PLSCR3, TMEM259, TMEM260, TMEM263, TMEM266, TMEM269, TMEM33, TMEM35B, TMEM37, TMEM39A, TMEM40, TMEM41B, TMEM42, TMEM45A, TMEM53, TMEM60,
TMEM63A, TMEM67, TMEM68, TMEM71, TMEM72, TMEM79, TMEM9, TMEM97, TMEM98, TMIE, TMOD3, TMPRSS11A, TMSB10, TMT1B, TMTC3, TMX2, TNC, TNFAIP1, TNFAIP2, TNFAIP3, TNFAIP8, TNFRSF11B, TNFRSF19, TNFRSF9, TNFSF13B,
TNIP1, TNKS, TNNI3, TNNI3K, TNP1, TNPO1, TNRC18, TNRC6C, TNS1, TNS4, TOB2, TOGARAM1, TOM1L1, TOMM22, TOMM34, TOMM40, TOMM40L, TOMM5, TOMM6, TOMM70, TOP2A, TOR1A, TOR2A, TOX2, TOX3,
TP53, TP53BP1, TP53I13, TP53TG5, TPCN1, TPD52, TPD52L2, TPGS1, TPGS2, TPK1, TPM1, TPR, TPRG1L, TPRKB, TPRX1, TPST1, TPT1, TRA2A, TRA2B, TRABD2A, TRAF4, TRAF6, TRAJ52, TRAJ7, TRAK2,
TRAM1, TRAM1L1, TRAPPC1, TRAPPC12, TRAPPC13, TRAPPC14, TRAPPC2, TRAPPC2B, TRAPPC3, TRAV5, TRAV6, TRAV8-1, TRBC2, TRBV28, TRBV30, TRDJ1, TRDMT1, TRDN, TRHDE, TRIAP1, TRIB1, TRIM14, TRIM22, TRIM23, TRIM32,
TRIM37, TRIM46, TRIM47, TRIM66, TRIM71, TRIM75, TRIP10, TRIP12, TRIP4, TRIP6, TRIR, TRMT11, TRMT112, TRMT13, TRMT2B, TRMT61B, TRNT1, TRPM7, TRPM8, TRPV3, TSC2, TSC22D1, TSC22D2, TSC22D4, TSEN54,
TSGA10, TSHZ1, TSHZ2, TSKU, TSLIG1, TSLIG3A, TSLIG3C, TSN, TSNAXIP1, TSPAN10, TSPAN11, TSPAN12, TSPAN18, TSPAN9, TSPEAR, TSPOAP1, TSR1, TSR2, TSSK3, TTC1, TTC12, TTC13, TTC14, TTC17, TTC19,
TTC21B, TTC23, TTC3, TTC31, TTC34, TTC36, TTC39A, TTC39B, TTC5, TTC9, TTI1, TTI2, TTLL12, TTLL6, TUBA4A, TUBD1, TUBGCP3, TUBGCP5, TUBGCP6, TUFM, TULP4, TWNK, TWSG1, TXLNB, TXNDC12,
TXNDC15, TXNDC16, TXNIP, TXNL1, TXNL4B, TXNRD2, TYK2, TYRP1, TYW2, U2SURP, UACA, UAP1, UBA2, UBA52, UBA6, UBAC2, UBALD1, UBALD2, UBAP2, UBC, UBE2A, UBE2B, UBE2D2, UBE2D3, UBE2E1,
UBE2E3, UBE2G1, UBE2K, UBE2L3, UBE2M, UBE2O, UBE2R2, UBE2S, UBE2T, UBE3D, UBFD1, UBL3, UBL7, UBQLN1, UBQLN4, UBR2, UBR3, UBR4, UBR5, UBTD1, UBTD2, UBTF, UBXN1, UBXN4, UCHL5,
UFC1, UFD1, UGP2, UHRF2, ULK2, ULK3, UNC13D, UNC5A, UNC79, UNC80, UNK, UPF2, UPF3B, UPP1, UPRT, UQCC3, UQCC4, UQCC6, UQCR10, UQCRFS1, UQCRH, URGCP, URGCP-MRPS24, UROD, USE1,
USF1, USP1, USP12, USP14, USP15, USP16, USP21, USP3, USP31, USP32, USP33, USP35, USP37, USP39, USP40, USP43, USP48, USP49, USP51, USP53, USP54, USP8, USP9X, USPL1, UST,
UTP14A, UTP14C, UTP23, UTP3, UTP4, UTRN, UVRAG, UXS1, VAMP1, VAMP2, VAMP4, VAMP7, VAMP8, VANGL2, VAPA, VARS1, VARS2, VAT1, VAV3, VCL, VCPIP1, VCPKMT, VDAC2, VDAC3, VEZF1,
VEZT, VGLL3, VGLL4, VHL, VILL, VIRMA, VMA22, VMP1, VOPP1, VPS11, VPS13B, VPS13D, VPS25, VPS26B, VPS26C, VPS29, VPS33A, VPS33B, VPS35L, VPS36, VPS37A, VPS37B, VPS45, VPS50, VPS51,
VPS53, VPS72, VPS8, VRK1, VSIG10, VTA1, VWA5A, VWA5B1, VWCE, VWF, VXN, WARS2, WASF2, WASHC5, WASL, WBP11, WBP1L, WBP4, WDFY1, WDFY2, WDFY3, WDHD1, WDPCP, WDR1, WDR13,
WDR17, WDR19, WDR20, WDR27, WDR31, WDR35, WDR37, WDR4, WDR44, WDR45, WDR62, WDR64, WDR73, WDR74, WDR75, WDR76, WDR77, WDR86, WDR87, WDR89, WEE1, WIPF1, WIPF2, WIPI1, WLS,
WNK1, WNK3, WNT3, WNT3A, WNT5B, WNT8A, WNT9B, WRAP53, WRNIP1, WSB1, WTAP, WWP1, WWTR1, XAB2, XIRP2, XKR6, XKRX, XPNPEP3, XPO1, XPO6, XPOT, XRCC2, XTBD1, XXYLT1, XYLB,
YAP1, YARS1, YARS2, YIPF2, YIPF4, YKT6, YLPM1, YME1L1, YOD1, YPEL4, YPEL5, YTHDF2, YWHAE, YWHAG, YY1, ZBED11, ZBED5, ZBED6, ZBTB1, ZBTB11, ZBTB12, ZBTB18, ZBTB20, ZBTB25, ZBTB32,
ZBTB35, ZBTB38, ZBTB4, ZBTB40, ZBTB42, ZBTB44, ZBTB49, ZC3H11A, ZC3H15, ZC3H4, ZC3H6, ZC3H7A, ZC3HC1, ZC4H2, ZCCHC12, ZCCHC4, ZCCHC7, ZCCHC8, ZCWPW1, ZDHHC12, ZDHHC13, ZDHHC22, ZDHHC4, ZFAND3, ZFAND4,
ZFAND5, ZFAND6, ZFAT, ZFC3H1, ZFP14, ZFP2, ZFP36L1, ZFP37, ZFP69B, ZFP90, ZFP91, ZFP91-CNTF, ZFPM2, ZFYVE1, ZFYVE26, ZGRF1, ZIC2, ZIC3, ZIC5, ZKSCAN3, ZMAT5, ZMIZ1, ZMPSTE24, ZMYM1, ZMYM2,
ZMYM3, ZMYM4, ZMYM5, ZMYM6, ZMYND8, ZNF10, ZNF106, ZNF121, ZNF140, ZNF143, ZNF169, ZNF174, ZNF175, ZNF180, ZNF181, ZNF185, ZNF189, ZNF197, ZNF202, ZNF207, ZNF217, ZNF223, ZNF224, ZNF226, ZNF230,
ZNF25, ZNF256, ZNF260, ZNF274, ZNF277, ZNF280C, ZNF281, ZNF285, ZNF286A, ZNF286B, ZNF296, ZNF30, ZNF300, ZNF302, ZNF317, ZNF320, ZNF331, ZNF334, ZNF335, ZNF337, ZNF33A, ZNF350, ZNF354A, ZNF382, ZNF384,
ZNF385C, ZNF385D, ZNF398, ZNF404, ZNF407, ZNF41, ZNF416, ZNF423, ZNF432, ZNF436, ZNF449, ZNF462, ZNF471, ZNF484, ZNF488, ZNF490, ZNF507, ZNF514, ZNF521, ZNF524, ZNF526, ZNF548, ZNF551, ZNF562, ZNF567,
ZNF569, ZNF576, ZNF577, ZNF582, ZNF585A, ZNF586, ZNF594, ZNF608, ZNF609, ZNF613, ZNF614, ZNF615, ZNF620, ZNF638, ZNF646, ZNF649, ZNF652, ZNF653, ZNF668, ZNF672, ZNF683, ZNF688, ZNF691, ZNF699, ZNF711,
ZNF718, ZNF721, ZNF730, ZNF74, ZNF740, ZNF747, ZNF75A, ZNF75D, ZNF76, ZNF764, ZNF768, ZNF775, ZNF780A, ZNF784, ZNF785, ZNF787, ZNF79, ZNF790, ZNF793, ZNF805, ZNF81, ZNF821, ZNF83, ZNF830, ZNF835,
ZNF839, ZNF843, ZNF846, ZNF853, ZNF865, ZNF891, ZNF91, ZNHIT3, ZNRF2, ZNRF3, ZPBP2, ZRANB2, ZRANB3, ZSCAN12, ZSCAN18, ZSCAN2, ZSCAN20, ZSCAN25, ZSCAN30, ZSCAN32, ZSWIM4, ZSWIM6, ZSWIM7, ZSWIM9, ZW10,
ZYX, ZZEF1, ZZZ3
